# TAP complex binding

Organism: Xenopus tropicalis
Source: Gene Ontology annotations
Aspect: molecular function
Evidence codes: IBA biological aspect of ancestor

Binding to a TAP complex.

Genes annotated directly (1):
- tapbpl (TAP binding protein like): enables, IBA

Identifier: GO:0062061
Parent terms: is a protein-containing complex binding
